Organism: Mus musculus
Source: Gene Ontology annotations
Aspect: biological process
Evidence codes: IEA electronic annotation; ISO sequence orthology; ISS sequence or structural similarity

Genes annotated directly (2):
- Ppp2r3c (protein phosphatase 2, regulatory subunit B'', gamma): involved in, IEA
- Smg5 (SMG5 nonsense mediated mRNA decay factor): involved in, ISS; IEA; ISO

Further genes annotated to more specific terms (30):
- Mtmr3 (myotubularin related protein 3)
- Epm2a (epilepsy, progressive myoclonic epilepsy, type 2 gene alpha)
- Drd2 (dopamine receptor D2)
- Smad3 (SMAD family member 3)
- Rpl5 (ribosomal protein L5)
- Inpp5k (inositol polyphosphate 5-phosphatase K)
- Ppp1r42 (protein phosphatase 1, regulatory subunit 42)
- Itga2 (integrin alpha 2)
- Cdk5rap3 (CDK5 regulatory subunit associated protein 3)
- Bag4 (BCL2-associated athanogene 4)
- Ccdc159 (coiled-coil domain containing 159)
- Akap1 (A kinase anchor protein 1)
- Uri1 (URI1, prefoldin-like chaperone)
- Tmem225 (transmembrane protein 225)
- Chp1 (calcineurin-like EF hand protein 1)
- Chrm5 (cholinergic receptor, muscarinic 5)
- Arpp19 (cAMP-regulated phosphoprotein 19)
- Tmem132c (transmembrane protein 132C)
- Igbp1 (immunoglobulin (CD79A) binding protein 1)
- Mtmr2 (myotubularin related protein 2)
- Rgn (regucalcin)
- Ppp1r17 (protein phosphatase 1, regulatory subunit 17)
- Chp2 (calcineurin-like EF hand protein 2)
- Iqgap1 (IQ motif containing GTPase activating protein 1)
- Mast3 (microtubule associated serine/threonine kinase 3)
- Mtmr1 (myotubularin related protein 1)
- Src (src proto-oncogene, non-receptor tyrosine kinase)
- Bmp2 (bone morphogenetic protein 2)
- Mtmr9 (myotubularin related protein 9)
- Adora1 (adenosine A1 receptor)

GO term: regulation of dephosphorylation
Any process that modulates the frequency, rate or extent of removal of phosphate groups from a molecule.
Identifier: GO:0035303
Parent terms: is a regulation of metabolic process
Regulates: regulates dephosphorylation
Child terms with annotated genes: regulation of phosphatase activity (19); negative regulation of dephosphorylation (12); positive regulation of dephosphorylation (10); regulation of phosphatidylinositol dephosphorylation (5)
